# GO0061178 regulation of insulin secretion involved in cellular response to glucose stimulus

Organism: Mus musculus
Source: miEAA, miRWalk GO mature

microRNAs (14):
mmu-let-7b-5p, mmu-miR-124-3p, mmu-miR-136-5p, mmu-miR-143-3p, mmu-miR-145a-5p, mmu-miR-149-5p, mmu-miR-181a-5p, mmu-miR-190a-5p, mmu-miR-210-3p, mmu-miR-34b-5p, mmu-miR-362-5p, mmu-miR-541-5p, mmu-miR-758-3p, mmu-miR-7b-5p
